# GO0016234 inclusion body

Organism: Rattus norvegicus
Source: miEAA, miRWalk GO mature

microRNAs (1):
rno-miR-1-3p
